TP53
Homo sapiens, Harmonizome dataset JASPAR Predicted Human Transcription Factor Targets 2025

tumor protein p53. This gene encodes a tumor suppressor protein containing transcriptional activation, DNA binding, and oligomerization domains. The encoded protein responds to diverse cellular stresses to regulate expression of target genes, thereby inducing cell cycle arrest, apoptosis, senescence, DNA repair, or changes in metabolism. Mutations in this gene are associated with a variety of human cancers, including hereditary cancers such as Li-Fraumeni syndrome. Alternative splicing of this gene and the use of alternate promoters result in multiple transcript variants and isoforms. Additional isoforms have also been shown to result from the use of alternate translation initiation codons (PMIDs: 12032546, 20937277). [provided by RefSeq, Feb 2013] (NCBI Entrez Gene Database, 7157)

Link: https://ncbi.nlm.nih.gov/gene/7157
Set type: transcription factor
Association: target gene-transcription factor associations predicted using known transcription factor binding site motifs
Measurement: association by computational motif search

Genes (2500):
H4C15, CSF2RA, TMEM204, ZBTB5, TFDP1, ZNF547, H2BC4, MX1, PRR20E, TRIM74, H3C7, UNKL, VDAC2, EVPLL, TP53I11, OPN1MW3, SLC22A12, UBE3C, SLC22A3, TSPAN18, CMSS1, RRAS2, TEX28, ZKSCAN3, H2AC11,
H2AC19, SPEF1, LCN10, TPSAB1, CFAP100, SRRM5, DUT-AS1, KCNJ12, GYG2, WFDC1, TRIM50, FKBP6, FBF1, TBC1D3I, XAGE1A, SUPT20HL1, TBC1D3G, ASL, ANXA8L1, PDCD1, CECR2, C1QTNF1, TKTL1, SAA2, NCAPG2,
PALD1, KCTD11, DFFA, APAF1, IKBIP, DUS3L, RNASE7, GRN, PPY, NPIPA8, BPIFB2, SERPINA2, FOXN1, TAC4, AXL, CSNK2A3, FUT6, PRKAB1, DUSP12, NECTIN4, TXNL4A, MRPL42, POPDC2, KRTAP10-11, EIF3M,
BCL11B, GPAM, LGALS7B, PI4KB, TVP23C-CDRT4, QTGAL, HMGCS2, SBF1, FREM1, TSPY10, TRAM1L1, ASMT, WFDC5, NLRC4, TRIM64B, GIPC3, PSG6, GUCA1ANB-GUCA1A, ISX, FCRLB, ZNF34, CREBL2, GPHRA, PADI6, CYP3A7-CYP3A51P,
MYO1A, ZNF561, CNRIP1, LGALS9C, GMCL1, POTEH, CCDC150, LLGL1, PLXNB3, MXRA8, FAM246B, NCOA4, SPDYE2B, SPDYE1, SPDYE2, MUC17, LCE1B, LARP4, TMEM123, PGM1, ALPK3, TSPAN9, TSLP, PDPK1, H2AB2,
PLEKHM2, HABP2, LGALS3, CYP1B1, STH, MARCO, ARRB1, ANKEF1, KRT7, BCAM, CSE1L, DLGAP3, RPS27, FGFRL1, TGM1, ITGAD, EPS15L1, ARC, TANC2, CHD9NB, ZNF835, ZIM3, CLDN19, RPN1, PKMYT1,
TRAF4, IL4, PQBP1, GGT6, H2BN1, PSPN, TBC1D3K, HNRNPCL4, CPB2, SMPDL3A, CHAMP1, SERPINE1, TPGS1, HSPB1, MYL5, HOGA1, OR5BS1, TMA16, AGXT, ABHD4, MAN1C1, KLRF1, ZNF678, DHX9, COPS6,
USP17L3, TMEM184A, ARHGAP28, FEM1C, NRXN3, CATSPER1, MPZL2, UCMA, GCDH, INPP5D, SLC28A2, TTPAL, SDF4, FANCG, NOCT, THOC5, ENTPD2, NFKBID, PPP1R27, LSM3, MOGAT1, RALGDS, ZNF441, DOC2A, TAS2R3,
CDX2, SNED1, ZBTB42, CRB3, TGM3, CNKSR3, PRAMEF26, ZNF563, NPFF, TMEM150B, S100A9, SLC6A4, ECHDC3, PLPP6, TUBB, HLA-DOA, BPIFA1, OR13C4, RAB40C, FCN1, ZNF316, TRIM41, EIF2D, EEF1AKMT4-ECE2, ZNF630,
SOAT1, RPS27A, RPP14, HTD2, SCNN1B, TRIM49D2, FCN2, SMIM44, ZNF567, ITGB7, DPP6, ART3, TEX13B, EPPK1, IFNL3, TFAP2E, NLRP1, TAFAZZIN, ASB10, RHOBTB2, IL27, SMARCAL1, HOXC8, ZNF777, FOXI2,
GJD3, OR5AL1, SLC39A13-AS1, ZNF813, SLC5A10, PDE4C, SMTNL1, PLD6, USP48, PCLO, FAM246C, MOB2, RRAD, ANKRD60, GTPBP6, KCNMB3, FOXS1, EIF2S2, PRKAG3, STAP2, ZNF850, HEXIM2, CIMIP2C, RTP1, IL34,
MED24, URM1, BAK1, ANXA9, MAGEB6, MMP8, MSRB3, CCAR1, SSNA1, BBC3, RPL4, OR10H3, MAMDC4, MUC2, TPST2, SNCAIP, SMIM22, SEPTIN12, PRAM1, CLN6, FOXD4, BTNL8, SFXN1, PPP1R1B, FAM90A1,
MRPL14, SLC22A1, ZNF43, H2BC17, KIF1A, TFF3, TREM2, AKR1B10, ITM2A, PVRIG, BLACAT1, ZNF469, CTSA, RFNG, RAD51, ZBP1, FAR1, CATSPERT, TMEM95, RHOT2, FUNDC2, OR1J4, STX4, DNAH7, RABL2A,
TRAPPC13, SHLD3, PPP4R4, PTGER1, RNF144B, SMIM39, COQ10A, MAP2K3, ZNF683, DHRS9, AGAP2, TMPRSS11A, GMDS, CDH15, ZKSCAN7, LNPK, SPRTN, BFSP2, CNIH4, SRC, DLK1, TBC1D26, SPAG16, GLDN, CCZ1B,
GPR152, SPATC1, PPP4R3C, CSF3, ZNF337, ABHD14A, B3GNT7, TREH, PROM2, FITM2, KLKB1, DCAF4L2, FKBP2, TBC1D3E, CD300C, PYDC2, RNF138, WDR24, ZNG1F, RBBP8NL, USP17L8, LRRC42, LHB, MCMDC2, FIGN,
SMIM10L1, VWA2, UHRF1, REXO5, CEP85, PRKCD, CYP8B1, CXCL13, LMF2, TSLIG3B, LCK, LDHC, ARMH2, PMEPA1, UNC45B, WASL, ARHGAP23, DSG4, TFDP3, VPS50, OR2AP1, LRIT1, ZNF197, TMEM210, CSTB,
AKT1, GJA3, CRYGA, MYADM, NPM3, CDK12, NR2E3, RDH12, LY6D, CCDC60, GRHL3, CLEC3B, RDM1, APOC1, CRBN, ATP10B, DDR2, OR2AK2, PROCR, MBD3L2, ABCB8, GOLIM4, TMC7, DMBT1, SFT2D2,
SNAP47, HTATIP2, OR2S2, TMX3, CCDC102B, S100A6, GLIPR2, TCEANC, PSD3, CPZ, NPB, BEST4, TBC1D12, GABRA4, PEMT, TM7SF2, RPL39L, TAS1R2, BMERB1, FAM156A, TBC1D3, TBC1D3B, UBASH3A, PLCG1, CBARP,
ADCK5, GIT2, SCGB2A2, TMEM26, PRICKLE3, ARHGEF18, FZD4, FXYD1, CAV1, NAA11, AATF, SUN3, ERC2, ALKBH3, LZTR1, HSPB2, MED18, LEMD2, KCNJ5, IFNL1, CUL4B, SLC5A6, TSSC4, NRSN2, TMEM115,
NFIX, LEPROTL1, DAGLB, KDELR2, LRRC74A, ANGEL1, RPS19BP1, NRM, BPI, CTSW, TRPV6, MYOM3, KANSL3, FER1L5, SERINC2, PPP1R14C, CALHM5, DPPA5, RASA4, RASA4B, KIF20B, S100P, OR2L3, KLK9, CARD11,
SRP14, CRAT, DUSP21, LTO1, APOBEC1, TEKT2, BORCS5, NOP14, LZTS1, PANO1, OLFML1, GBE1, NRSN1, MRAP2, NPHP1, SERINC4, LIMD1, RCHY1, OR2W1, TMT1B, SACM1L, PUM1, SCGB3A2, SLC46A1, RNASE12,
C1QB, DDX59, CRISP1, RAD51AP1, LRRC2, ANK1, FUT8, PRKCSH, FAM110D, MIA, VCL, FSHR, ACHE, KLF5, INPP5B, CLEC5A, POC1B-GALNT4, NDFIP2, AGRP, SLC9A2, WDFY4, ASTE1, NUDT19, CTSH, USP32,
CRIP2, ZNF185, SOS1, USP17L21, USP17L22, USP17L23, USP17L20, USP17L19, USP17L17, USP17L15, USP17L13, USP17L12, USP17L11, USP17L18, LRIG1, CLEC3A, SLC37A1, ACP3, MYO5C, LDLR, ARID5B, GET1, GRAMD1A, DPM1, NPIPA2,
SDSL, POT1, SMIM9, CGB1, ZNF189, MRPL50, TCEAL6, OLFM1, CYP3A4, TRIB3, ZC3H12C, ANXA3, RMND5B, LGALS4, RPS27L, CACHD1, CYP11B1, ZC3H7A, VPS72, NSFL1C, PSMB9, STRA8, ELF4, ARHGEF5, ACOD1,
CSTA, ZNF440, CARNS1, PRSS36, UNC5CL, CCDC12, AMIGO3, TMEM167B, OR13C5, CHEK2, HSBP1, ZNF808, QRFP, URI1, CAPN10, PCYT1B, FBXL15, ETV3L, PRR14, ATP6V0A1, RBM6, SH2B2, RBAK-RBAKDN, MPP2, VHLL,
LRIG2, SNF8, EPHX3, DUSP28, ISG20L2, EPHA8, PLIN5, IVD, LSMEM2, FTCD, PMPCB, SLC38A11, CFAP54, TNFRSF17, TBC1D30, DNASE1L1, SLC16A3, SH2D6, TRIM10, CNEP1R1, SELE, SULT2B1, TMEM37, MCHR1, SLC17A9,
SLAMF7, ADAMTSL3, NOPCHAP1, AFG1L, PXDNL, FTSJ1, NT5DC4, SMARCD3, PLPPR2, RGS2, FAM236C, TMEM275, H3C13, NFX1, SCGB1C2, DOK7, TRAPPC5, TRIM14, SLA2, ZNF613, LUZP1, TSPOAP1, TRIM6-TRIM34, GLP1R, CALHM3,
TUG1, GSTT2, GARIN4, PILRB, TANK, RDH8, AZIN2, TBC1D17, SELENOM, CAMK2B, MZF1, VSIG2, THTPA, MZT2B, CRX, RNF167, SLC25A11, C1QTNF3, PYGM, EGFL7, KATNA1, MROH6, ZNF160, PYDC1, RAD9A,
PKNOX1, PADI4, TSPAN7, SMIM31, NCF2, FAM24A, MVP, GPR142, TMEM215, IL24, NOC3L, DEPP1, CIMIP2B, FXR1, RFC4, CTSF, MYBBP1A, TGFBRAP1, SLC22A9, FAM9B, TPRX1, SON, BIRC5, APOBEC2, UQCRC1,
CHRNA10, FOLR2, OR4C6, EPS8L3, MYO15A, DUOX2, DUOXA2, LIPN, SH3BP1, DDX49, NPY4R2, DDTL, SLC6A5, EVX2, ZIM2, PEG3, RAPGEF4, NPIPB8, SHOX, DEFB103A, ZNF425, ZNF398, UBL4B, SNAPC5, RPL3,
RTP5, CD37, TSPAN32, TTC38, CRMP1, SPATC1L, CDPF1, EDA2R, RPS19, DEAF1, ANKRD65, PSEN2, OR11H2, F8A1, F8A2, FMN2, TEKT5, PNO1, SLC37A4, NUDT4, GPS1, GPR174, RLBP1, RNASE11, RGMA,
WDR1, LHFPL7, CYREN, UGT3A1, POTEM, CD6, GPNMB, PTGES3L-AARSD1, PTGES3L, RUNDC1, SH3BP5, UQCC4, OPLAH, CARD16, LHFPL1, UGT8, MLXIPL, RXRG, BMP8A, SLC25A37, UTP14C, ZNF658, HNRNPUL1, CHRNA5, UVSSA,
SRSF3, MAP4K2, ARHGDIB, SLC1A4, TMOD3, TPTE2, SCAP, SEC14L6, MRPL19, EEF1AKMT1, CST4, OR6C68, TLE4, WSCD2, TMEM43, GAP43, TCHP, SLC51B, AMZ1, MSANTD2, STPG4, UPB1, FFAR1, ANTXR2, ZNF470,
WDFY2, AMN, TAS2R7, TNFRSF10A, DBX2, SPTLC1, ARK2C, ZC2HC1C, AJM1, PANK1, ZNF575, SPDYA, BAD, IHO1, LCE2D, RAB33B, SH3TC1, AMY2A, CCDC17, HMGB3, MECP2, OR2A7, NXNL1, CCL19, SIAH1,
TNFRSF10D, SLC22A13, SLCO1B3, VCPIP1, CRYGB, RGSL1, CFH, ADAMTS10, TRPV1, GFM1, CLDN4, FCHO2, HELLS, SCN7A, TNFSF12, CRTAM, TCF25, CCL13, KSR1, FCRLA, ST20-MTHFS, MYDGF, ASAP3, ZNF718, DOCK2,
CSNK1A1, CEL, MT1B, EXOC6, SUMO1, SPSB1, RNF123, ZMAT3, FBLN7, CACNA1H, RPRD2, IL36RN, FAM177B, CCR1, DPH1, PHEX, ATG9B, FAM13C, DELE1, CD7, CX3CR1, SLC16A5, ZNF30, ITGA6, MCCC1,
LMOD1, ZNF12, CEACAM1, KIF1C-AS1, KCNAB1, SERPINB5, UBE4A, IFTAP, LPIN1, ORMDL3, SRP68, TCAP, MPND, CCT4, COMMD1, ACBD5, OR9A4, UGT2B17, PIWIL1, MPG, PPDPFL, TRAPPC6A, HOMEZ, RIMBP2, FUT7,
NR2C2, IL5RA, PCDHB15, USP17L2, CASD1, ACBD7, RHAG, JKAMP, L3HYPDH, TRMT9B, VPS41, AKNA, TERF1, NUDT11, CLCA2, IRX6, DUSP22, CSRNP2, SPNS1, UMOD, CYP4F3, CST11, TSPAN15, MPZL1, METAP1,
MRFAP1L2, CASC3, FOXL2NB, FOXL2, IL17B, STAT4, OR52W1, CHMP4B, PIP4P1, BLID, ARL5C, MAPK11, ACP4, KRTAP1-5, TUBGCP5, TMEM185B, BOD1L2, GLE1, GRM8, ARHGEF33, TIMP3, NINJ1, FRMD3, ABCA13, ANKDD1A,
GJA4, ITPA, TAS2R30, ENPP7, OR4E1, SLC7A7, MRPL52, SOX17, THAP6, SMAD3, MEA1, VMAC, IRGQ, CLCNKB, COQ6, PRIM2, POC1A, LCN1, PHGDH, WSB1, TDRD9, ATP5MJ, FAM90A10, FAM90A19, TMEM259,
CDK15, OR2G2, FAM174A, RNASEH1, UQCC1, PLD5, SNTB2, YWHAH, ARMCX5, SPAG4, SRPX2, CBR1, ST3GAL5, MGAM, RBM44, BCAP31, CTF1, RIMS3, SYNPR, IL20, NXF3, MED12L, SYT16, SLC25A34, GPR137B,
TFF2, CELA3A, CTDP1, RBM19, ANAPC2, KIF15, NFIB, HYLS1, RIC1, GTF2F2, RPL29, FOXD4L6, PRR23D2, BLOC1S2, PI16, VIL1, GABRB1, DCAF8L1, SFTPA1, LRRN3, TRPM2, CLASP1, PRAMEF20, SPANXN1, MAST4,
TSPAN1, SPMIP8, SLC16A1, EXOSC3, CEBPE, NEK9, NMRAL1, PRPF6, ENKD1, IDH2, RNF130, CCDC197, NRG1, CADPS, DGLUCY, ATAD1, PDXDC1, ZBTB4, POLR2A, POTEI, ANKRD37, TFDP2, AIF1, PLB1, MMP21,
OR4F17, CDH17, EPOR, MCTS1, RALB, ADTRP, RMI2, UQCRHL, PCARE, RCC1, AQP11, SULT6B1, PDIA3, KRT40, LYPD6, ADAT1, MRGPRX3, PECAM1, PROC, OCM2, TMEM107, TRIQK, SERPING1, HDX, CD244,
RXYLT1, CCL8, CD101, ARRDC5, SPACA9, TARP, NIT1, PFDN2, CYP11B2, HPR, LIPM, CYP1A2, ZNF578, SMPDL3B, CXCR3, COIL, CMC4, SMCO3, SP100, ELK4, GLI2, PLET1, SPECC1L, GRAMD1C, HHATL,
AHNAK2, FGF13, BBS1, LEUTX, FTHL17, APELA, PIGO, TSR2, KRTAP2-2, GPSM2, MYO15B, BAG1, PLEKHG1, OR51F1, KIF26B, ADAM28, DPP9, SNAPC3, PGAM4, RBM34, EPN3, SFXN3, OR5M11, ZC3H18, NLRP9,
NAXD, CPHXL2, SEMA4B, TBCE, GPX2, ZNF587, CKAP2L, OLFM2, MGRN1, PITX2, TMEM63A, DGKD, SP140L, NGEF, RNF41, IGSF8, MADCAM1, ATP6V0A4, SPATS2L, FGL2, TUBA3E, NUMB, NICN1, ATP9A, MAP4K5,
EXO5, PLOD2, AGXT2, NOBOX, RTL9, CYGB, ACSM5, ADGRG4, FXYD5, PTGES2, COL5A2, TGFBR3L, WAS, ZNF649, SH2D4B, IFI44, RPLP0, OPN3, APOL5, POTEJ, INSC, PIK3C2A, TMEM276, RAB43, DNAH17,
SGSM2, RABL3, GPR180, ATP6V1F, MPPED1, CAMKMT, PREPL, MED14, EIF5AL1, TNNI3, SPAAR, ALDH3B1, BDH2, AMT, KDM8, GPR88, ATP5MC2, CLDN11, GLYATL2, CDA, INTS8, SECTM1, KAT2A, ZNF692, PLA2G2A,
SLAMF8, DDIT3, DUSP2, BCL2L13, H2BC12L, UNC13D, INF2, STX17, C1GALT1C1, ADAM15, FUS, STRN, AMELX, NHLH2, KIF5C, PSMC2, ADARB1, KXD1, SEPTIN8, CRTC2, PEX14, CSNK2A2, SPINK7, IFI27L2, KCNE1,
RTN4R, RTF1, LIN37, OLIG2, HELQ, MRPS18C, KLHDC3, ZFYVE26, PRAMEF8, IQCJ, YIF1B, ZSCAN26, SIK3, MBTPS1, CEBPB, ASPSCR1, AQP12A, MGA, KCNS1, NCF4, PRSS27, RAB3C, DHRS7B, USP17L30, USP17L28,
USP17L5, USP17L29, USP17L26, USP17L27, USP17L24, USP17L25, BOK, BTBD6, TEX13C, GPRIN1, PUM3, FCHSD1, RASSF7, LIMS3, P4HTM, ZNF367, ADAT2, PITPNM1, PPP1R15A, HS3ST5, ACSM2A, LDLRAP1, STPG3, MUC7, CPLX4,
MRAS, RNF103-CHMP3, USP9Y, RBL1, ZNF606-AS1, SLC2A8, B3GAT2, PRND, SEPSECS, LTBP3, GOLGA6L10, CLIP4, RHNO1, ERVV-2, FAM187A, MYNN, DUSP29, H2AC20, RPL34, SLC25A15, TBXA2R, HPS4, ADORA1, ANKRD44, UNG,
CORO7-PAM16, CYTH4, ZNF148, CSNK1E, TRIM17, SPATA24, VSX1, ZNF479, IRF2BP1, RPH3A, SNX17, EIF2B4, PIP5K1A, RANBP3L, MUC5AC, PIGU, PDK2, TMEM25, ZNF701, ITIH4, STAT2, GPR179, CAMK1G, ENAM, TMEM208,
SPOCK3, HOOK2, TBPL1, XPNPEP1, GOSR2, SCN2B, OR5AP2, NHLH1, GSDME, LGMN, LPAR2, MIGA2, GPIHBP1, TBC1D3L, ZNF385A, DEFB106B, LGALSL, NACAD, RBM43, IQCF2, LSM10, PADI1, PROK1, LRRC37A3, GDPGP1,
IL33R, IL18R1, ODAD1, PSMD4, GGA1, PIM3, IL31RA, NCR2, WDR43, SIDT1, CA4, KRTAP10-7, ZNF730, CHRNB1, TMEM190, RNF187, FAM90A17, FAM90A16, FAM90A9, FAM90A15, FAM90A20, FAM90A5, FAM90A13, FAM90A8, FAM90A18,
FAM90A14, FAM90A3, AP2A2, CCDC28B, MLLT6, OR56A1, JAKMIP3, DNASE2B, ULK4, ST6GALNAC2, G6PC2, SLC25A42, BUB1B-PAK6, NEURL1, FIS1, AKR1C2, GALR3, MTDH, BRWD1, RIPK4, FLVCR1, CHRNE, GLOD5, LCN12, SLC16A14,
CCDC107, NIBAN3, OTULIN, AKAIN1, SMIM35, HMG20B, ACTN3, SACK1D, SPOCK1, GTF2H3, EIF2B1, UBB, P3H3, TIPE1, KCNA2, POC1B, CEMIP2, RAB35, LRRC3, MAP7D1, PLSCR3, WHR1, DIO3, PRSS8, WDR19,
PRR20G, ZNF691, HMOX1, SART3, TMEM39B, SLPI, JARID2, UPK1A, BMP10, SHROOM3, CCIN, CD81, OR10A4, MFSD8, UNCX, ORAI3, MGAM2, SELENOP, SPSB2, MS4A5, GALP, NXF2B, COX6A1, CHCT1, CPOX,
NUDT16, CHI3L2, DEDD2, WHRN, ARHGEF35, MDM4, IL17F, SUCLG2, TEP1, ATXN3L, GNPAT, FSAF1, RARRES1, MFSD1, DMPK, KLC3, MRGPRX2, IGIP, BNIP1, TP53TG5, XDH, HRCT1, ETS2, ZNF212, ARHGAP40,
CLCNKA, FBXW4, ANTKMT, DEFB136, SLC38A9, DR1, OCSTAMP, GK5, ARHGAP45, TYW1, SSR2, PPARG, PARVG, SOX7, NDUFS8, SLC47A2, DLL1, FAM149A, ATRIP, RAPGEF1, OR2AJ1, PRAMEF17, NLGN3, DESI2, TMEM150C,
SORD, PERM1, IL31, SLC7A1, UBALD2, LBP, IFITM2, NLRP3, CRACR2A, KRT71, H2AC4, RBFOX1, ZNF574, FANCL, MT1E, TOR4A, RNF24, NFATC2IP, ZSWIM9, SUSD3, STK11, TUBB2A, DPEP1, OR52B2, ITGAM,
PAXIP1, PDCD2, CEACAM19, SPATA25, CSHL1, USF1, RNPEP, GRIA1, MRPL54, SMR3A, RNPC3, H1-10, PPP2R2D, RNF112, TPD52L3, TMED1, OR13C9, HLA-DOB, TMEM51, GLT8D1, SKOR2, ATF3, MADD, KIT, H2AB1,
NR1H2, BCAR1, CEP85L, CSRP2, SLC61A1, SLC25A31, FBXL22, PIP4K2B, KCTD17, TEKT1, LRFN4, RRP36, METTL25B, CCDC51, TMA7, BPIFA2, SLC39A11, TMEM52B, MAPRE3, PSG4, SYTL4, OR4B1, ZNF789, CDKN1B, SDR9C7,
PLCH2, SEC14L2, IGSF6, PRPF38B, SLC38A12, SPINK4, ZNF17, FAM90A24, PDCD2L, LRRTM2, ZNF257, LCE3D, KRTAP19-3, OOSP4B, TONSL, COL1A2, IGSF9, GJC2, POU2F3, FAM89B, CLASRP, MMP24, SEC23A, TRIM67, TRMO,
LHFPL5, MAVS, NHS, HSFX4, SLC38A7, OR1J2, HNF1A, FBLN1, PIK3C3, DGCR6L, MCTS2, EGLN2, VSIG8, FAM25G, CALML6, SMCO2, GOLGA8B, EI24, ARHGEF7, SYSRN, CABP4, RRM1, IRAK4, ISG20, PCM1,
JDP2, XPC, PROX2, CDH6, CTNNA2, FAM199X, GOLGA6L25, IDO1, CGB8, SLC3A1, CGB3, RTN4, ATP8B3, CEBPA, WFDC9, HERPUD1, MRPL43, GOLT1A, EMC8, MORC2, SLC2A9, CKAP2, HSH2D, FASN, ONECUT2,
SGSM3, SLC50A1, UPP1, PCID2, CUL4A, IQCK, CCL17, SAFB, PHOX2A, MS4A15, ADAP2, TEFM, ZNF334, CCL23, TXNDC2, ACIN1, ENTPD1, HSFY2, SFRP2, SLC25A23, TXNDC8, SOX21, GAL3ST1, NELFCD, YWHAE,
EXTL3, CERS6, MC2R, SPINT2, SFTPC, IP6K3, BTBD10, FHL2, TRMT112, PRDX5, TMEM141, RBP7, WDR48, DLC1, NUP107, LRTM2, CD19, PRAMEF15, KIR3DL3, TFPI, BDNF, ASB8, DISC1, VN1R5, PRX,
TUBG2, CSP2, MYH6, ZNF45, SSTR5, RAPGEFL1, TTLL10, RAP1GAP2, ANXA2, LINGO1, PLS3, MEIOSIN, NDUFAF8, KIAA1328, TPGS2, ITCH, CATSPER4, NCOA5, GREP1, FAM174B, PLA2G4B, BTBD2, ZBTB40, ZFP91, LPXN,
CLPS, RBBP6, GLI3, PPID, SEC62, ADIPOR1, CIPC, OR8B3, FAAP20, DNASE1L2, PRSS53, RPP30, PDCD6, HACL2, PNLDC1, SWAP70, SLC35E1, ATP9B, NIPSNAP2, ATP13A3, ZPLD1, OR2J2, UBE2N, FSCN3, SMYD3,
BTBD19, ITGA4, CCR3, ADSL, ARHGAP22, RBMX2, OR11G2, PRDX4, BATF2, ISLR2, RUNDC3A, TFEB, ARMCX5-GPRASP2, NT5DC3, POU3F1, CD1E, MBD5, KRT73, KRT78, DUSP13B, KRT32, AP5S1, SLITRK1, MPZ, POLR1D,
CHST10, MCOLN1, DDIAS, CDHR4, PPIF, BNC2, KLHL36, DEF6, RXRA, SEPTIN5, IKZF1, CLXN, AIFM2, ZNF276, CCDC149, FOXN2, LAMP1, PCDH10, FAHD2B, ALDH7A1, GPR45, GGTLC2, SLC25A30, CCDC196, CTSK,
CCDC18, DLGAP1, CPXM2, ZFHX2, SYNGR4, TMEM143, TCN2, PES1, ZNF433, CABP7, DLK2, FBXL19, KRTAP19-1, ZNF165, SPPL2B, LSM7, LASP1NB, UCP2, FAXC, DEFA4, CLPP, PCDH7, NLE1, TPD52L2, DEFB103B,
INTS7, DTL, PGM2, SKIC8, MYO1G, CA12, SAA2-SAA4, ZFC3H1, RTN4RL2, RIMBP3B, POLD1, SCGB3A1, DDN, NUP188, DOLK, FAM110A, GMEB1, ARHGEF2, SDK2, NUTF2, SPINT4, NOMO3, NOMO1, ANKRD6, ARHGAP24,
PAEP, PKM, ZDHHC11, CCL15, RANGRF, THUMPD2, COXFA4L2, C1QTNF9B, NLGN2, UAP1, CPNE2, NSD3, PPP1R16A, PLK2, TNFSF13B, UBXN10, CMTM5, DNALI1, SPATA21, SMIM43, MAPKBP1, TMT1A, CYP46A1, CST9, PALM,
NUDT16L1, IMMP2L, PUS7L, PTBP3, ZNF211, LAD1, ITIH2, KCNQ1, DCAF10, STRADA, PON1, SLC51A, ZDHHC19, MATN4, HOXB1, CCDC186, GLYATL1B, ALOX15B, DDX18, HJV, HSPB8, USP29, ATG4D, LYSMD3, ADGRV1,
FAM221B, KIF7, SLC52A3, CDCA4, LSM2, CFAP141, PRL, ABCG4, DNAH2, REC114, TAGLN, ZNF527, ELOVL1, RBMY1D, WDR18, MAP3K19, PCDHA6, SLC25A21, CCL3L3, DNAJC1, CES3, PROKR1, LGALS9, EYA1, PPP6C,
CEP72, USPL1, OR56B1, MICA, OR13C2, ATOH1, DDX47, LTA4H, PNPLA4, XCR1, ANGPTL8, R3HCC1L, NIP7, GDNF, ARL6IP1, PEF1, ACVR2A, BCAR3, CLN3, RAB26, FZD9, EHMT2, HNRNPC, OR10H1, ARTN,
ZSCAN9, AGPAT5, GARS1, TNFSF12-TNFSF13, UBA1, TLR4, BAZ2A, RIMBP3C, RIMBP3, CNGA3, PINK1, IER2, STX10, FBXL2, FAIM, COPE, CDK2AP1, PDHX, B3GNT3, MRPL53, FBXO41, ATP2A3, CPNE8, FERMT1, NRROS,
MKRN2, CCDC136, ACSL6, ZMAT4, ARFGAP3, RND3, BHMT, FBXL7, GTPBP3, ANO8, ADAR, AWAT1, AGRN, MUC5B, HIGD2A, NOP16, KLHL38, PRAMEF10, CHST11, FNDC7, SULT1E1, PRDM2, SFRP1, ANKRD42-DT, ITGB6,
REXO4, IFNLR1, PANK3, HSPA8, OR51I2, SEC24A, VWA8, COQ8B, STON1, HELB, FGFR3, ABHD14B, KLHL33, CBFA2T3, OR52K1, DNAH10, NR1H3, JPT1, CEACAM16, KIAA2012, HRH4, CBLL2, ARX, FOXM1, TULP3,
ZNF525, ZSCAN1, SOAT2, SPINK1, TCHHL1, HSD3B1, FREY1, TNPO3, TEKTL1, CCDC9, RBM5, IFITM1, HDDC3, MGST2, RHOBTB3, SLC6A1, TUBA3D, PPP4C, DKC1, SMPD4, GOLGA6L2, PLA1A, NANOS3, ZCCHC4, CA7,
PNPLA1, TGFA, SLC2A10, WDR5B, SUMO2, NANOS1, ARMC3, KPNA5, PAMR1, FBXO46, ZC4H2, FANCC, NPIPB5, MRPS31, GART, USP4, HTR3E, METTL9, INPP5J, CREBZF, SIRPB2, SELENON, APIP, SLC27A4, SH3D19,
TBC1D25, FUT5, PLEKHM3, OR4K2, SMG7, SPPL2A, CMYA5, IL22RA2, MYH3, RNASE8, ADIRF, EFCAB12, FSD2, FGF20, MCRIP2, ENOX1, XIRP1, PRRT2, GAL3ST3, PAGR1, HTR7, MYO7B, ARHGDIG, TMC2, CCL3,
ARNT2, LGR6, ZNF667, MSH4, OR52N5, FGFR1, TMEM269, OR12D3, RPS5, SH2D2A, CT45A8, ZNF845, KRT27, RNF141, SMUG1, TTLL12, ABCB4, NTM, SCN2A, RNF148, YDJC, FAM234A, PPL, HTR2C, SSX2B,
EFEMP1, ZFYVE1, GDF15, ALG10B, RNF224, LIF, DENND1A, DNAAF10, TREM1, LAMB4, APBB1IP, UBAC1, H2BC14, DCP1B, EPHX4, GCSAM, GLT6D1, OR10X1, TMEM168, TGM4, NUCKS1, ADH1C, CLPB, LPAR5, ZNF446,
HAMP, MAS1L, KTN1, PRMT9, HNRNPA1L3, FOSL1, LCE7A, KDR, FABP12, TREX2, SPDYE18, IP6K2, MRPL24, TAS2R42, PNKD, HSPE1-MOB4, GLRB, HEPACAM, ADO, TNFRSF10B, GPR87, PPP1R7, CDK2AP2, TEF, TOLLIP,
GUCA2B, ZCCHC8, PMAIP1, RGS20, CYP2A6, CHURC1, FCAR, PCDHB11, ABHD16A, NXPE3, ZNF611, RARS1, KIF3C, COX20, TIPE3, ICAM3, LCT, DENND1C, CLPTM1L, MICAL2, TSKU, DOCK8, ADAM2, ANKRA2, CMTM1,
FRMD6, GLMN, H3-3B, LCE3B, LBR, ZBED1, CEACAM21, ELP6, ALPG, COA7, EDEM1, EPB41L1, YIPF6, LAMP2, PUDP, KCNK4, CLDN10, RABL2B, C1R, MTHFSD, CLK3, SAMD8, TNNT3, MYL3, COX8C,
PARP14, KCNH8, MYOM2, NPIPA5, HBQ1, APOBEC3H, ZNF485, TRIM32, ZFPM1, CCDC117, BIRC3, SYT17, FLG2, MYOT, SLC10A6, GM2A, NOA1, POLR2B, AKAP14, UBR4, PCGF3, TAL2, TRNT1, AEBP1, CBX8,
FAM240C, ENTPD8, VAMP7, FKRP, BTBD9, ITGB4, GARIN1A, ALKBH6, PRPF18, LYSMD2, TMOD2, ZNF395, TMEM39A, WBP1, KRT33A, ZNF365, C1D, MAB21L4, PTCHD4, GRID1, PDGFRL, CASP7, MSH3, DHFR, RPS6KA4,
PLEKHN1, GTF3A, DNMBP, PRDX3, ARHGEF37, MARVELD1, FAM222A, ARMCX4, MRPS6, RAD54B, PLEKHA6, SVIP, UBE2D2, GRTP1, IRAG1, RGS14, KCTD14, SNAI1, FATE1, CSTL1, SNAPIN, TBCEL, LINC02854, TRIM43B, LCE6A,
CROT, ERP29, SRD5A1, NSUN2, ADIG, RPS8, HOMER2, RAMAC, ATG16L1, OSBPL2, NUAK1, MYF5, ESD, TLDC2, UGT1A8, NEURL4, ACRV1, SAXO6, DCT, CASTOR2, YARS2, LGI4, BRIP1, CELA2A, LDLRAD2,
CR1, NPIPB13, GRAP, BTLA, FBXO28, CFAP157, EEF1A1, RPS3, AGA, FBXO21, PCDHA2, NOX4, COL16A1, UBALD1, UBE2Z, GPR42, MINDY3, CCDC187, SHARPIN, WDR97, VIPR1, TMEM59, SULT2A1, ALG1L2, BRD10,
GPR119, ATP5MC1, SLC39A13, MSANTD3, SYNGAP1, MTFR2, EPHX1, THOC6, GPR149, CDC14A, CASP1, SLC13A3, GFAP, HPS6, NEMP1, PTS, PAGE3, G3BP1, OR6J1, CFAP73, CEMP1, KRT4, MTA1, CYP4B1, KRTAP10-8,
LMNA, MEX3A, ZSCAN16, LETM2, FAM171B, MIPEP, ANAPC4, AP2A1, TAS2R8, IQCF6, SPPL2C, C1QTNF9, SERPINC1, CYP2W1, KLF7, TP53I3, IGFL1, FBXW12, GEMIN5, KCNJ15, ASAH2, METTL18, DYNLT2B, CIMAP1B, NIPAL3,
XAF1, TP53RK, MAGEA6, GLS2, CSRNP1, MAGEA2, CSAG3, ADORA2A, TEX35, DCLRE1B, GPR78, PRICKLE2, NPIPB6, USHBP1, OR4A15, FAM133A, MRPL49, FAU, TNFSF11, OSBPL7, SPTSSB, STX2, NACC1, HMGCLL1, TNFRSF1A,
MYG1, PAX2, ATAD3B, VAMP2, CD164, LRRTM3, OR52E4, HES6, SMTNL2, ACADM, CDIP1, MEGF11, RRP1B, ZNF736, MRNIP, ECHDC2, LGSN, CYTH2, HMGB1, PRSS50, UBE2V1, MEIOB, PRLH, SEMA4A, PPP1R36,
KLHDC9, PHAX, IGLL1, GPR65, SETDB2, PPP1R11, TKFC, TTC6, TFAP4, OR2T12, ZNF888, ALDOC, PAFAH1B2, PCDHB14, VILL, BAX, CCDC24, CCDC122, PINX1, PLIN4, TMEM127, RGN, RPS4Y2, FREM2, DRD4
